Organism: Homo sapiens
Source: miEAA, miRTarBase mature

microRNAs (33):
- hsa-miR-5582-5p
- hsa-miR-6765-3p
- hsa-miR-4732-5p
- hsa-miR-744-3p
- hsa-miR-616-5p
- hsa-miR-4649-3p
- hsa-miR-1827
- hsa-miR-371a-5p
- hsa-miR-6131
- hsa-miR-224-5p
- hsa-miR-372-5p
- hsa-miR-3622b-3p
- hsa-miR-6758-5p
- hsa-miR-1304-3p
- hsa-miR-371b-5p
- hsa-miR-6501-5p
- hsa-miR-655-5p
- hsa-miR-3622a-3p
- hsa-miR-4524b-3p
- hsa-miR-4496
- hsa-miR-4524a-3p
- hsa-miR-4423-5p
- hsa-miR-373-5p
- hsa-miR-1182
- hsa-miR-6832-5p
- hsa-miR-5007-5p
- hsa-miR-4738-3p
- hsa-miR-3663-5p
- hsa-miR-1-5p
- hsa-miR-6856-5p
- hsa-miR-136-5p
- hsa-miR-3674
- hsa-miR-4781-3p

microRNA set: SEC14L5
